Organism: Candida tropicalis MYA-3404
Source: Gene Ontology annotations
Aspect: molecular function
Evidence codes: IEA electronic annotation

Genes annotated directly: enables, IEA (4):
ADH1, ADH5, CTRG_03800, SOU1

GO term: carbonyl reductase (NADPH) activity
Catalysis of the reaction: a secondary alcohol + NADP+ = a ketone + H+ + NADPH.
Identifier: GO:0004090
Parent terms: is a alcohol dehydrogenase (NADP+) activity
